Organism: Mus musculus
Source: Rat Genome Database disease ontology annotations
Evidence codes: IAGP association of genotype and phenotype; ISO sequence orthology

Genes annotated directly (2):
- Hpse2 (heparanase 2): IAGP from MouseDO; ISO from ClinVar PMID:16199547; ISO from CTD PMID:20560209
- Lrig2 (leucine-rich repeats and immunoglobulin-like domains 2): ISO from CTD

Disease: urofacial syndrome
A syndrome that is characterized by inverted facial expressions in association with a severe and early-onset form of dysfunctional urinary voiding.
Identifier: DOID:0050816
Synonyms: hydronephrosis-inverted smile; hydronephrosis with peculiar facial expression; Inverted smile and occult neuropathic bladder; inverted smile-neurogenic bladder; Ochoa syndrome; partial facial palsy with urinary abnormalities
Parent terms: is a autosomal recessive disease; is a urinary system disease; is a syndrome; is a Facies
Child terms with annotated genes: Urofacial Syndrome 2 (1); Urofacial Syndrome 1 (1)
